Organism: Homo sapiens
Source: Enrichr library DepMap WG CRISPR Screens Broad CellLines 2019
Set type: genes whose CRISPR knockout reduces the fitness of a cancer cell line
Resource: https://depmap.org/

Genes (354):
MTR, TFAP4, BRD2, MYCBP, PPP1R14B, KRTAP4-7, DAXX, UGP2, UCHL5, FAM174C, HNRNPA2B1, WDR48, DPH2, HCRTR1, HNRNPCL1, DNMT1, ELMO2, OVCA2, SPTSSA, KMT2D, CHLSN, ATP5MC1, VPS8, XPOT, PTPRU,
POLR1G, NISCH, MTHFD1, TSLIG3C, TMEM82, POLE3, RPIA, TRIP6, MXRA7, PDZK1IP1, TAF6L, KIF18B, ASB6, IRS2, ZNF335, STAMBP, EP300, OGDH, ARHGEF7, RAD1, VPS72, RAB10, TPM2, H2BC18, CWC25,
SAP130, CEP68, NBN, DHX35, CAPS, KPNA6, MBTD1, ZFAND5, EGLN2, OR8A1, EIF4EBP1, GSTM4, INTS12, PLEC, CDK12, HEATR3, H2BC21, ELOA, PARD3, YIPF5, CEPT1, LIN52, HNRNPF, SLC39A10, PAX8,
MSRB1, UMPS, POM121C, ITLN2, ITGAV, ANKRD11, RHEB, USP17L5, H2BC12, CS, MED23, GET4, GABPB1, DROSHA, SUDS3, PGM3, H2BC10, TUBD1, BRAT1, PIAS1, ATG4B, FOXC2, IER3IP1, RAB7A, WRN,
SLMAP, MIMS1, POLE4, MDM2, WDR83OS, CEP135, PGBD2, OR4N2, IPO5, GPR137, SLC25A22, PAICS, DHX38, HSD11B1L, SLC3A2, NPM3, COG7, COP1, DOLPP1, NFATC2IP, BET1, EAF1, EXOC2, AKIRIN1, HOMER3,
RAB18, SET, CCDC137, H2BC15, TRMT61A, CRB3, HCFC1R1, COG6, PCNX3, HNF1B, CENPP, DPPA5, LINC02875, CCDC144NL, ARPC2, COG5, TIPRL, FRG1, CAD, POLQ, CLPS, ZNF695, ATP5PO, TRIM49C, OR4A47,
SCYL1, CERS2, TM9SF2, SETX, NSMCE4A, WASHC5, DPPA3, TAPT1, ZNF133, PLEKHN1, MUS81, KLHDC8A, PIK3CA, KPNA2, RPL13A, TUBB4A, UAP1, ZNF593, NIPAL2, RPL35A, BCCIP, PTAR1, CCDC12, THAP7, ATMIN,
ASCL5, NEMF, ACD, DAGLB, MTRNR2L1, LCN10, TEFM, PSMD9, PCDHA4, IPPK, FPGS, GOLGA2, ATG2A, DSCC1, HNF4G, RPP25L, TRIP13, CDH2, UXS1, PARD6B, SLC1A5, RBSN, PSME3, FTH1, CYB561D2,
GPHRA, GON4L, YAF2, OXA1L, EEF1AKMT2, KIF2C, CEP152, RASA4, SCNM1, MDC1, CCP110, PDCL, TRNAU1AP, MED31, ZFTRAF1, ZNF469, VPS45, PMM2, PPM1G, TPBGL, H4C12, PGPEP1, GOLGA6L6, POTEI, PRR7,
NUFIP1, NMNAT1, APOC1, SMG8, DCPS, TSLIG1, SCAND1, CERCAM, KDSR, ADSS2, PEF1, DAZAP1, INS, TMEM167A, SSB, ABT1, JHY, PI4KB, DET1, ACTG1, MCM10, DDN, STK11, RBM4, ZNF622,
RADIL, CD1D, FUT2, AUNIP, HSPA8, VPS52, DLST, TRNP1, FETUB, DTX2, PKN2, GART, GNPNAT1, VPS54, CAMKK2, CNOT10, RPL22L1, ZNF771, WWTR1, PXN, PPM1D, ABHD17A, USP1, TVP23C, S100A11,
CYP27B1, TNFSF10, UBE2O, CAMLG, GOLGA6L10, CHTF18, FBXO28, XYLT2, PRCC, ACOT12, MDM4, USP21, CRIPT, LIN7C, CIP2A, ARPC5, MMACHC, ST13, RFC1, SMARCAL1, CYB5B, ARF1, SNAP29, SSR2, NUDT16L1,
DPH1, MT2A, BRD8, PIGH, OR2A1, CENPF, TSC2, LENG1, TMEM183A, UPF3A, GLRX3, CDCA3, ELOF1, OST4, ERBB2, RGS2, ATP5F1A, FOXL2, TSC22D2, AHCYL1, GEMIN2, TMED9, RFK, ATP5MG, CSH2,
GFPT1, SREBF1, IL17D, PRKCI, TTC14, SCRT1, CEP295, WBP1L, GTF2H2, DDA1, UGT2B11, MON2, FBXO47, FAHD2A, ATP1B3, CCDC78, SMAGP, TRIP11, PEX14, ATIC, USE1, ACTR3, H1-4, SLBP, GZMH,
IGFBP7, ABCG1, TMED10, PFAS

Gene list: 769-P
